KLF10 (KLF transcription factor 10) (part 1 of 3)
Homo sapiens, TFLink, small- and large-scale evidence

Targets (8632):
PHB2, ZNF688, ELAC2, MDN1, MRPL21, TMX3, ARID4A, BTBD10, MBTD1, ORC5, GPATCH2L, PDE12, INSIG2, FBXO22, POFUT1, HTT, DAP, FHIT, ING3, DPH6, ABHD4, DDX39A, CDKN1C, FUZ, ZNF684,
INAFM1, SRRM1, ZBED8, MORC2, KDM6A, CRBN, HSPA13, RRP36, CEP76, CRK, NRDC, RPL36A-HNRNPH2, AKT1S1, TAF13, PYCR1, REEP6, PPP3R1, MRPL1, DGKA, GLRX2, SMC4, INTS12, RWDD1, GNG7, RER1,
TMEM144, PFDN6, TBC1D16, CAP1, PFKFB4, AFG2A, NHP2, UBOX5, GIGYF2, CPNE8, ZFYVE27, PYCR3, COA4, SAP30BP, CPE, ABCB10, CIAO3, FGF22, MACC1, ANKRD13B, FLT3LG, TNPO1, RNF44, XRCC1, HDAC5,
ATAD2, YOD1, PIGV, SH2D6, SEPSECS, TFE3, NDUFB11, TERF2IP, ZSWIM3, NFU1, SECTM1, FGFR1, PRPF18, NABP1, HYAL2, RAB2B, SFPQ, UBXN4, PTGES2, MYL12A, NEK9, CNN2, ARG2, FAM222A, SMIM19,
FBXO28, SLC7A7, STX16-NPEPL1, ITPA, PXT1, CCT2, CAPZA2, GTF3C2, TRIB1, GPR21, IFT38, CACYBP, HACD2, PTCH1, ARHGAP11B, DHX57, ZNF416, CSNK1A1, NFIX, SDHAF1, FAAP24, RIMS3, DAAM1, PRMT9, GNA11,
BORCS7-ASMT, PAK4, VPS11, HERC1, CNN3, MRPL45, FAM120C, BRAP, DSE, MTF2, UBE2M, TRIM16L, TARS1, LIAT1, BST2, YWHAE, ARAP1, CRLS1, ABITRAM, RFNG, ELL, MPST, SBNO1, BROX, RCCD1,
IFIT1, BCKDK, CLDN12, CYP4V2, BACE2, DPY19L1, ADIPOR1, GTF2H4, CENATAC, PRDX1, THADA, SLC35B2, PATZ1, PPCDC, OXSR1, RGS9BP, ARL3, TCEA2, AKAP1, ZNF584, NOL10, ALKBH7, PPP1R35, GOLGA1, CCNL2,
MRS2, PDZD2, NCAPD2, TXNDC9, FAM76B, REXO2, RNF34, TMEM182, TRAM1, FAM168B, TLNRD1, STXBP4, DMWD, ANKRD13C-DT, QTRT2, ZBTB43, DSTN, MCFD2, UFSP1, ZNF487, SLC25A19, TBC1D5, UBQLN4, WDR13, ATG3,
MESD, DOK1, PFKFB2, OSBPL2, ZNF594, RPL21, AARS1, CFLAR, CFDP1, CRIPT, ARF3, EEIG1, TYW2, NRAS, ETHE1, KIAA0825, RASIP1, CLK4, DHRS7B, DNAJC8, FAM185A, SERINC4, CCNT2, METTL14, CSNK1G2,
TMEM177, C2orf42, PJA1, RPL36AL, ANKFY1, RHOB, LAMTOR1, ABCA1, NMD3, ZNF510, XPO1, PTPN12, RETREG2, APLF, ACOX3, TBC1D13, SUPT20H, TRMO, SNU13, TXN2, CHAMP1, SLC24A1, NDUFB1, PPTC7, CEP57,
KPNA4, SIK3, TMEM255B, IGFBP6, COPS9, PLGRKT, BAIAP3, SLMAP, KCTD11, PEX14, EFHB, SLC25A39, CENPW, PSME3IP1, ZNRF2, USP31, TXLNG, TLCD2, DESI2, MNAT1, DAXX, ZNF169, TMED10, COX11, PRIMPOL,
PNPLA3, MOSMO, SMIM10L1, ZNF326, DNTTIP2, PLCD3, AIP, AXDND1, MGAT2, NDEL1, RAD23B, PRAP1, BPGM, SLC45A4, SF3B2, TMC6, CCDC146, ADAM10, NOXA1, CA5A, TRMT61B, DCUN1D2, COA6, UFD1, FBLN1,
CHRNB1, PGAM5, NBR1, POLD1, ACBD6, SUCO, HSPB9, CORO1B, UTP4, JMJD8, SPAG4, DIS3L2, NFKBIZ, ALOXE3, SBDS, SWI5, POGLUT2, LMO7, METTL8, KRR1, ACTR10, ZC3H4, NSUN4, RFXANK, SMG6,
FASTKD3, ORC3, ZMYM3, TSEN15, SOS1, NPHP1, RIC1, MRNIP, MYCBP, ZNF658, MZT2A, IZUMO1, TMEM186, AHSA1, UCHL5, OGDH, SCN9A, MMS19, LOC441493, PHETA1, CHM, MPRIP, TTC21B, POLR2J, AP3M2,
CTF1, KDM5A, CCHCR1, HYCC2, SHKBP1, MRPL35, ENPP7, HDAC2, CRTC1, TADA3, ALDOA, RPS6KA5, CEP83, TSEN34, TIMM10, MRPS24, STIP1, RBM4B, PIKFYVE, PALB2, PDHB, POLR1C, CAPS2, TSFM, EDA2R,
ZBTB32, CCT6A, BICRA, DELE1, CFAP97, FHL3, ACKR2, CNNM3, CAMK2D, SF3A1, PARD6A, ITPKA, TPRG1L, NT5DC1, PHF1, TRMT11, CYB5A, ZNF850, RIMKLB, NR1D1, ADGRV1, MRPS22, MAN2C1, SETBP1, C2CD3,
HMGCS1, TWSG1, PSMB6, ZNF605, CDKN2C, RGMB, WAS, CS, DNAJB11, RBM42, KLHL26, TMEM94, GGCX, DDX54, KPNB1, HSF1, FOXRED1, CDC42EP2, TMEM43, KDM2A, RBM41, WDR89, NFYB, S100A4, APOL2,
MTM1, H2BC4, IRX3, EDEM2, SLIRP, TIRAP, TIGD6, F2, SERPINH1, WDR43, ETFB, SPOP, AARSD1, ZNF561, ACP1, ATF1, ANKRD16, PHTF2, CCDC85C, EIF3I, TMEM208, SLC16A13, GNPNAT1, DPY19L4, MDC1,
TRIM8, TNKS, VPS4B, CEP57L1, CCPG1, FASTKD1, CEP120, CINP, SPEF1, AURKA, POLG, PSMB5, PSMD9, COQ10B, ZNRF3, ATF2, GCC2, ADARB1, KRT10-AS1, LCMT1, UBR5, ERF, SPHK2, HMBOX1, CNTROB,
MPHOSPH9, WDR7, CDKN2B, JAK2, PEAK1, RBMX2, ACTR1A, PDPR, CEP170B, CALM1, COP1, PNPLA8, DOC2A, CCNF, NSL1, RNF185, SLC16A3, RBM26, APOO, PUS10, ALG10, NGRN, TP53, KDM4A, OSBPL7,
TBC1D19, ZZZ3, DERL2, PURA, WDHD1, LRIG2, MRPL51, ZC3H3, PRKAG2, GSTCD, MYL11, IBA57, TLE4, TSC22D1, PIGL, WBP11, TMEM231, AMN, AKAP13, ACAD9, DBP, PHACTR2, SNX1, CTBP2, SLC25A15,
CREBRF, METTL15, NKAPD1, MCM3AP, SPATA33, DPY19L3, EPM2AIP1, RORA, TANGO2, THAP7, HIBCH, CBX1, HSD17B2, MTMR9, CEP192, BUD31, MATCAP1, MTLN, NUDT4, CHCHD6, DZIP3, PHLDB1, LONP1, HIPK1, POLDIP2,
ZNF441, PRDX4, UBE2Z, ZFYVE21, USP32, AP3S2, EXD1, CDK2AP1, UBE2W, ZNF689, BAHD1, KLHDC8B, SLC9A8, FGF13, NUCB1, MON1B, CDC42BPG, QSOX1, ALKBH4, ZNF780A, BAG4, NPL, RAB24, TLK2, SAFB,
RAB28, STK32C, VCF2, DMTF1, BKGD, MAD2L2, NUB1, AASDH, FGFR2, OCLN, ANKEF1, MTX3, RASA3, RPL19, HNF1A, ZNF761, AK2, HOXC13, ZNF709, CBX4, PCBP3, VARS1, C19orf44, IQCK, SPSB2,
ALG1L1P, PMM2, KIF13B, NAT10, TIMM22, DHFR, KIF16B, GLYR1, SPRYD3, AKT3, PDCD11, SLC12A9, PPP6R1, NIFK, RCL1, APH1A, RSPRY1, CNOT9, HSPD1, GVQW3, PBX3, ZNF575, SLC35E2B, TEX10, LPXN,
ATG9A, DOK7, ANAPC1, IGSF9, PPARGC1B, GATAD1, UBN1, ADISSP, ZNF354C, SON, HERC5, CD63, FANCL, KANSL1L, TM4SF1, EEF1AKMT2, AGAP1, ZFTRAF1, CYP8B1, PURB, OAT, PRPF40B, ENTPD8, RFWD3, TSSK3,
EEF1E1, FBXL12, LZIC, SSR1, CAV1, MSH5, TMEM62, TTYH1, PEX11B, ANKRD1, PEX1, IFITM2, B3GALNT2, GALE, ETNK2, PPP1R37, TMEM126B, AXL, THYN1, SRP54, ZFP36L2, MKKS, ADRA1D, SIPA1L3, LIAS,
UFSP2, NDUFAF3, SFI1, EIF2B3, LRRC42, CMC2, PLCG1, CBFA2T2, PPP4R3B, LAMTOR4, PIGBOS1, MYL6, SPATA13, HNRNPM, TATDN2, HIVEP1, KAT5, NUP62, SYNRG, LRFN4, SCFD1, IGHMBP2, DNAJB4, MEX3B, CCDC8,
SEPTIN7, ARNT, CLNS1A, BUB1B, PAPSS1, ZCRB1, TRA2B, FCGRT, ARL10, CLN6, MED23, NEK4, MAN2A1, DET1, F10, MSMO1, FBXO45, STK11IP, SEC14L1, MOAP1, SNUPN, RELT, POLD3, MFSD2A, PRMT5,
GLIPR1L2, SDCCAG8, KNSTRN, CARD9, NOTCH1, IL12A, CDC34, OSBP, TM9SF2, MED31, NF2, CEP78, NTAQ1, RPS24, SERINC3, RIC8A, GAR1, ACVR1B, H2BC21, ATP5F1C, MPZL3, PSMC4, TMEM147, TYSND1, PIK3R2,
KLHL27, ASPHD2, C14orf93, EMC8, FAM131A, IMPA2, LEKR1, BATF, RPL17, POLE4, POC5, MAP4K1, RSBN1L, RBM15, RTL10, PYGO2, PPP1R12A, DVL2, FAM177A1, SNX14, ST6GALNAC2, RAB17, CEP170, RABL3, MTFR2,
CELSR1, GPR157, EIF2S3, ZNF322, SFSWAP, UNG, MKRN2, DPYSL5, THAP12, LHPP, TMEM258, PSME4, DROSHA, AHDC1, TAS2R14, COPS2, TUBGCP6, HEY1, EPOR, TNFRSF1A, NENF, PHF20L1, GALNS, IER5, AKAP8,
PASK, TMEM168, MOB1B, CDIPT, HASPIN, ZYX, KLC4, CC2D2B, GGA2, VWA7, ZBTB18, DDB1, RPGR, NFS1, TPCN2, METTL21A, CHIC2, USP14, NUP58, TMA16, NOD1, BTBD1, INIP, SYDE1, PPP1CB,
SMDT1, FPR1, CSRNP1, CEP162, TMEM212, H1-2, SIM1, RTTN, RGS3, CUL7, SALL2, PLEKHJ1, CDC123, CHUK, COX15, CNOT4, NAPG, SCO2, PLEC, GPR155, CFAP74, DLEU1, PLD2, TMEM87B, CTSV,
KPNA6, ANKMY1, CCDC121, PPP1R16A, ARHGDIA, MANEAL, RPS20, ZNF503, RRP15, ZNF35, BPNT1, C2orf68, AFMID, ATF7-NPFF, FBXL18, BCAR3, MIIP, GNPTG, SSU72, NPHP3, ZBED8L, SHLD2, WWTR1, ZNF321P, NAGPA,
SLC60A2, C22orf39, GPRC5C, RAB37, ACTMAP, TUT4, TTLL5, SCLT1, RBM33, RPP21, BRD3OS, TRIM26, PNRC1, SHOC2, ZNF7, ISG20L2, STAP2, TNPO2, FASTK, IDH3B, SLC25A27, FOXJ3, TLCD1, EIF2S1, ZNF524,
MRPL57, SNX17, ETV2, CD68, ZBTB12, PEMT, TXNL1, TNFAIP8, ZNF576, ETS2, PIGA, FBXO32, NPDC1, WHAMM, CNTD1, DDX42, SKIC3, RFX2, CAPRIN2, IREB2, TMEM116, C1QBP, ABHD11, SCN2A, DONSON,
MTRES1, EEF1A1, YIPF1, BCAR1, DHX35, RPA1, CCDC40, ARHGEF18, DAB1, WDR35, MRPL55, RAB3IL1, MTREX, MFF, PHOSPHO2, GEMIN6, KLF11, TIMP3, CNBD2, SCAMP3, IKZF5, PRDM10, COX18, SF3A3, ZNF23,
SMIM29, MBLAC2, ANKMY2, IMPDH2, CYFIP1, ZDHHC7, TMEM97, GATAD2A, TIGD7, CAMKK1, NCOR2, KIF18B, PIGU, RSBN1, CENPO, KAT14, NDE1, HIGD1A, TAF3, TET3, KIF20B, CRAT, MRPL3, ANKRD54, SREK1IP1,
MGAT1, ZSCAN2, LDHD, LBR, EIF3E, AP3S1, MAB21L3, RSPH3, RALGAPA1, MRPL17, NIT1, ARF1, KCNAB2, ACADM, SORBS3, RMC1, ZNF174, LLPH, ANKRD24, GIPC1, HNRNPH3, TEDC1, SPAG9, KMT5C, BCKDHB,
HOOK2, DDX25, ZBTB24, ETFRF1, CPD, CDNF, SPSB4, TRIB3, GRB2, TYW5, PACSIN2, C8orf82, WDR83OS, TMEM259, DDOST, FBXW11, MSRB1, SMAD2, ZIK1, SYPL1, RNASEK, ZNF142, EEF1E1-BLOC1S5, TOPBP1, GABARAPL1,
CHERP, RNF225, UQCRB, UGT2B10, VEGFA, PHYKPL, SNX15, SLC25A42, ASB3, BRK1, MTTP, PDXP, EHMT2, MTA2, ARPC4-TTLL3, FBXO11, ASAP2, PAFAH1B3, DIP2A, CDC20B, GPATCH8, USO1, INTS3, PPIL4, RACGAP1,
ABHD14B, NUP54, TMEM237, ARHGAP24, IMPACT, MCM8, SLC33A2, ALG3, BLOC1S5-TXNDC5, ATP5MC1, ERLIN1, WAC, CDK4, GNL1, PTPN2, PPARA, MCRIP2, RPS27A, PLRG1, GLA, PBRM1, ASH1L, LAMTOR3, HCN3, MCM5,
NBPF19, TM9SF4, RBM6, TYRO3, ZNF143, ARID3B, NDST2, TAFA4, TATDN3, RPTOR, ARRB2, ZNF829, MKNK1, GABARAP, CCDC102B, FEM1A, YY1, ZGRF1, TICRR, PGC, PRELID2, MTMR12, CDIP1, RNF40, NBPF1,
TP53RK, CCNI, ABHD17C, PRORP, KMT5A, ZNF318, CCN2, LRIF1, NPHP4, SHMT2, SH2D3C, CENPQ, THSD4, VGF, CAB39L, ANKS4B, TRMT44, MRPL38, PACRG, CTU2, WRNIP1, ERCC1, RAB10, SLC19A1, LSP1,
DNAJC27, ZBTB41, ARB2A, NRN1L, EHHADH, GPT2, HINFP, WAPL, ALKBH6, ZFAND3, PGF, CDK1, PHRF1, TMA7, ZSCAN5A, AGFG2, MAGED1, MCAT, DDX24, ZCCHC24, DYNC1I2, ODAD3, WRN, MANF, SUGT1,
KANTR, IMP3, ASAH2B, INTS6, CNNM4, BPTF, AHSG, ZNF549, ZBTB21, WRAP53, SNRPA1, SMU1, RPS4Y1, AZI2, MED17, NFATC3, PRR5, RRP9, BCLAF1, POLR3A, PLEKHF1, MSI2, TJP2, COPB1, CACNA1A,
MKRN1, ALAD, ATXN1L, EVA1A, TCOF1, RHOT1, CUX1, PSMB10, CDC6, HECTD3, RNF24, FAM161A, SUMF1, ZNF571, ZNF511-PRAP1, VAMP4, GJC2, MYO1C, ZBED6, SEC11C, TRMT61A, ARFIP2, ASXL1, ZNF32, DEPP1,
UPP1, ACTL6B, NEK11, PSMC3IP, DGCR2, CPT2, PDE4C, SZT2, AJUBA, EXTL2, DNMT1, ZFP30, ADAP1, SLCO4C1, FIRRM, TENT5B, DDX41, CKB, ZCCHC2, C3, ACOT13, ACOT8, LYAR, RBSN, SLC39A14,
OPHN1, KIAA0586, GALM, OLFML3, NEDD9, NCAPG2, KLC1, VAMP2, MRPL47, OAZ2, MCM7, ZNF250, PCID2, C5orf63, P4HB, SATB2, ZC3H6, HES6, BBS1, MRPL19, TTLL11, NFXL1, POGK, APEX1, RSRP1,
YPEL5, SCNN1D, SENP3, PIGO, HOXA4, PCMTD1, TTF1, SOCS7, LMNB2, DNLZ, NPRL2, BCL3, QPRT, KHK, CIRSR, FNIP1, THOC2, VCF1, LSM10, PLEKHH3, INCENP, BAZ1B, TYMS, MED8, CNOT3,
SCD, COLGALT1, NUMA1, DUS3L, ELMOD2, ARL16, THOC3, CYP39A1, ZNF614, PPAN, AP5M1, ZC3H7B, MINDY2, CHSY1, MRPL54, SMAP1, ARHGEF10, ZNF83, PSMD8, SNW1, SCAMP1, CCDC57, ZNF350, VMA12, LRRC27,
GTF2H3, ZNF772, CCDC167, TNFAIP3, NOL11, CFAP57, IQCE, NACC1, BNIP3L, RPAP1, DDX31, NRCAM, FAM217B, TIMM9, GRPEL1, NSUN2, GCLM, SRXN1, ZNF45, ASTN2, JADE1, GMPS, KBTBD8, GPD1L, VMP1,
PCSK4, PREPL, PIP5K1A, BTBD3, ACE2, CTNND1, TAF1, HSPB6, INO80, MPHOSPH8, ZNF274, MAD2L1BP, MAGOHB, GPX1, CANT1, TXNDC15, RPN2, STRN, NIPSNAP3A, MRPL34, CRAMP1, DNAJC9, TRIM47, ATF6, FAU,
STKLD1, CREM, ZNF461, CILK1, NUS1, RAB3C, DCP1A, MYO1E, DHX16, ICE2, FAM133B, PAPOLG, TEP1, ATP5MJ, RMP64, SAMD4B, NDUFAF8, PIK3R1, RING1, ACAT2, ELP1, PCLAF, DECR2, AMD1, PDCL,
CSTF2T, PSMA1, CASP9, KIF9, CDHR3, LPIN1, PCGF6, TRAPPC1, FAM174C, THPO, HNRNPAB, SP140L, ADNP, NOA1, PGRMC2, APC, SLC39A5, SCAMP4, GSTM4, CASP8, ARHGAP19, UQCC3, COMT, RFESD, LETM1,
KHDRBS1, NUP188, RC3H2, WASHC4, CEP350, ELOVL6, TVP23C, ZFAND2A, KANK2, ASS1, PLXNB1, TMEM11, PLPP6, VIRMA, CENPBD1P, LTBP3, ETV3, TPD52L2, ALDH7A1, FAF1, NCOA3, NDUFV3, DNAL4, TRIP4, PSIP1,
PCTP, KIAA1143, ATF4, GEMIN7, SGF29, ACD, HNRNPA0, SPRYD7, SRPK1, CEP152, SNX27, HAUS5, GPBP1L1, DNAJC28, MTERF1, CDS1, NDRG2, IMPDH1, SLC38A6, LMTK1, SLC7A2, AUP1, NDUFA10, CLK2, DPP8,
UTP15, METAP2, MROH1, BRIP1, MALSU1, TUBGCP2, FIZ1, ARF6, GSTO1, RNF20, PABIR1, HDLBP, TLN1, RAE1, VPS26A, C17orf100, NAA50, FITM2, CHD1L, CDK7, SAE1, TEF, YTHDF2, GCNT2, DYNC1LI2,
H2AC11, ZNF721, KLHL18, ZNF800, CCDC122, PTDSS2, CXADR, BTBD7, GNAI2, SRSF9, ZNF619, ERGIC2, NUP85, DLGAP4, VPS35L, NOL3, IKBKG, EEF1AKMT3, CTU1, METTL16, TTC16, TRAPPC13, COPG1, S100PBP, BET1L,
EGR3, GOLGA7, NDUFA2, ISCU, EIF2AK1, GTF2E2, TAF9, SALL4, WDR6, GBA2, TMEM67, NID1, EXOC1, ELOVL1, DCLRE1A, AAR2, RPL26L1, MRPL50, ZNF277, CMC1, TMTC3, DCAF17, NUDT3, KDM8, DIMT1,
BTBD16, PCNX4, CEBPA, SEC61A1, GLI4, NR3C2, PIM1, HROB, GON7, MAPK1IP1L, CGGBP1, STX1A, PIK3R4, FKBP5, NTPCR, SLC30A10, LTN1, ZFYVE1, MIEF2, LMNB1, TMED2, MFAP1, RAD21, RHOA, KCTD20,
GRAMD2B, USP4, KMT2A, F8, VPS39, RFLNA, RHEB, GLB1L, GTSE1, KIF21A, STYXL1, TRIM4, SOD1, RANGRF, ZNF239, IFT140, CDCA5, ZNF587B, MAP3K12, POLR2D, ZSCAN21, VRK2, CCDC22, KLRG1, MTRFR,
ZNF546, CC2D1B, CLUL1, PPRC1, RAB33B, GIN1, ACOT7, TVP23B, NT5C2, PCBP1, TBC1D8B, H2BC5, PARP4, RFT1, MRPL15, ATAT1, MYNN, AARS2, OARD1, RBBP7, SAFB2, ZNF687, COQ8A, CATSPERD, MYRIP,
LDAH, BCL7B, MORN2, HACE1, GSDMD, CDC25A, DNAJC14, C21orf91, NOCT, ATL2, MGME1, ALPK2, SAR1B, CEP70, SKIC8, RALGAPB, PDP2, AIMP2, GPR78, RPL17-C18orf32, SLC33A1, TMEM217, GCAT, ADSS1, IFT172,
NLRP14, TRAPPC2L, SLC39A9, CDC40, ATP6V1B2, HELZ, CHEK1, CYSRT1, CENPI, LSM14B, P2RX6, SRARP, DNPEP, OCA2, CCNO, IL6ST, ERAL1, ADSL, NAPEPLD, CCT4, RTEL1-TNFRSF6B, SERPINA11, TM2D3, DNAJC25, COMMD5,
ELP4, SUPT7L, PRKCZ, MTHFD1, CHMP6, IRF2BP1, CNOT7, ZDHHC2, ATP23, ZFAT, PEBP1, SH3BGR, TMEM218, TAF11, COX7B, KIF4A, DDX27, SMARCD1, VIPAS39, ENAH, HPS4, ZNF181, NELFA, CIRBP, TMEM161B,
CBLL1, PC, DHX8, NUP37, MTERF4, FANCC, PRKN, RAB22A, TESMIN, ZNF84, CHMP4A, DRG2, IDH3A, FZD4, PLEKHH1, NBAS, SPMIP6, C9orf85, APTX, MED19, ACAD8, TOR4A, SP6, ALKBH2, NMRAL1,
SEC62, ALG9, GNB2, CALM3, ENTPD4, RPS8, ACAD10, RANBP1, RNH1, EDC3, CPEB3, SDHAF4, SHLD3, CACNB2, PSMB3, SLCO2B1, SPPL3, DRC9, SPNS1, SH3GL1, PPME1, NUDT13, COPS7A, SH3BP2, MED13,
SF3B6, PBK, COL2A1, FAM219B, HIGD2A, ASB13, MRPS31, USP30, MATCAP2, HYKK, STT3B, PSMA7, HOXA9, SMS, PRIM1, GNPAT, MTFR1L, MRPL11, ANXA4, STK38L, NSD3, COG4, CITED2, MFSD8, FMNL2,
NIPSNAP1, BCL2L13, QTGAL, CCNB1IP1, CRKL, FAF2, LACTB, KIZ, DRAP1, ZBTB7A, SURF1, CIAO1, WDR26, RUNDC3A, GPR39, RBM12, ARHGAP18, DOCK11, ADI1, TRIM37, CNIH3, SAAL1, PSMC5, FIGN, PPP1R3D,
CDKN2D, SH3PXD2A, AP1AR, NUP93, RAD1, CALM2, EXOSC3, KDM1A, CCDC90B, NR4A3, TMEM80, HNRNPL, HSPA8, VPS72, ANKRD37, RAB40C, INO80E, FGL1, MAD2L1, ZBTB3, FBXO25, RXFP4, TMC4, SCAP, LGALS8,
NOXO1, TMEM140, RUNX1, FMR1, BRD9, LYRM2, ZNF286A, RPRD1A, BAK1, PGM3, ASTE1, PANO1, TGOLN2, ZNF175, SGSM2, NAA15, SERINC1, YBX1, VARS2, LIG3, SS18L1, NRL, FZD7, CCDC47, ZNF707,
ATP8A1, MICAL3, PSMD11, NPM1, DRC4, GPR180, ARL6, SH3TC1, CACNB1, JMJD6, GGA1, SLC9D1, QKI, ATIC, MAGI1, MT1F, GOLGB1, PAM16, TAF12, CDKN1B, CDK6, YBEY, ORC4, SLC25A38, IBTK,
MISP3, TRIM44, EIF3F, EEA1, FKBP7, C11orf24, SRF, AGMAT, RPGRIP1L, DUS2, MRM3, AFTPH, ZNF823, MLYCD, C9orf43, MIR1915HG, BLCAP, GRK6, HMGXB4, TOE1, CD72, ICE1, INTS11, PGPEP1, FKBP2,
STK3, RPL18, FAHD2A, PMEL, ZC3H12A, FAM220A, ARPC4, POLR2A, KIF11, NEK10, COMMD10, MTR, PLAAT5, CNOT1, PKLR, SERTAD2, DCXR, SLC25A11, TNIP1, GOLIM4, CKS1B, SH2D5, P3H1, PRDX6, EXOC2,
EMC4, NDUFC2-KCTD14, MRE11, PPP1R11, PRMT1, USP37, GPD2, BRF2, NANOS1, BIN1, MEIS1, TSEN2, GCA, OAS1, NR3C1, POLR3F, EEF1D, MAF1, CLK1, ZNF652, NHEJ1, SARDH, SQLE, SLC6A12, SINHCAF,
NDUFB4, LMTK3, CIB1, OAZ1, ABCC10, LSM6, TMPO, ZNF79, JAGN1, ZBTB1, ASPSCR1, CA5B, FXR2, COG3, UNC79, CUTA, ZNF146, BECN1, NEK1, RETSAT, SPAG8, TLE1, WDSUB1, METTL26, C2orf15,
PLOD3, UBA6, PCBP4, SLC12A2, LIN7B, TMEM203, OXA1L, QPCTL, TMEM198, ECSIT, MTIF3, COX4I1, GNG5, ARL6IP1, IRS2, IL11, NCOA6, N4BP1, ACSL4, SNRPB, GTPBP8, POP1, FBXO8, FBXW7, MARCHF8,
TBP, HOXB3, PTPN18, REX1BD, KISS1R, SSBP1, FAM221A, GOLGA8A, RPL23, MRPS14, ZNF791, POT1, CCT8, TMED9, NDUFB10, SHPRH, CTBS, CCDC159, CHORDC1, TTBK2, CEP97, ATAD2B, PAQR8, DAD1, KIF27,
LYRM7, ZNF808, PAK2, TPP1, LSM7, TSPYL1, RPS18, PCLO, POLA1, ASB8, B3GAT3, NOC4L, DQX1, POLR1D, EMC1, STT3A, SAMD11, UBE2E3, ABCB9, PIP4K2C, TPT1, MXRA7, USP19, ZNF134, PGD,
TPM4, ZNF497, UPK2, DCTN6, TMEM120B, TSNAX-DISC1, MYLIP, GATM, SLC16A5, HECA, PRXL2B, TNRC6B, TAF7, ELP5, NECTIN3, GOT2, XRCC6, PLEKHM3, SLC25A14, PRP4K, APBB2, ZDHHC4, SETX, PLEKHA8, RAB5B,
RNF6, FAHD1, POU3F1, SETD1A, SCAF4, GLCCI1, BORCS8, TSGA10, GEMIN5, METTL4, APEX2, GNAL, SMC6, ACBD3, FAM229B, LGALS3BP, MBOAT2, SLC34A3, JRKL, CDC42SE1, SEC23A, DNAJC21, PLA2G6, SART3, BPNT2,
NFKB2, ICAM1, GGH, TMEM214, NUP153, AIRIM, CUL2, ERGIC1, KCTD7, SHCBP1, DSTYK, EIF4E2, FAM86C1P, ZNF529, TCP11L2, SAP30, PROSER1, ZKSCAN2, FKBP14, ABCA7, SP5, UBE2D1, IK, KDM1B, CEP63,
BAG6, SF3A2, CDC50A, MCRIP1, ESRP2, MDK, PPP1R2, ANP32E, TSLIG2, ST7, RBKS, NAIF1, CLUH, RNF212, TYMP, SFT2D3, SSNA1, ESYT2, LUC7L, PSMD6, CHMP1A, CDR2, PSME3, MRM1, STX2,
FRK, TP53INP2, TOPORS, MED18, ABCE1, ZNF75D, VSIG10, RAC1, CSTF2, BAG1, SLC25A17, PRRG2, ZNF785, LGMN, MOGS, VPS33B, XPNPEP3, ZNF613, STK11, BORCS7, PNISR, ZNF789, PSPH, NUP133, UQCRC1,
PAQR4, HDAC6, TMEM87A, ZNF586, TUBB2A, BIRC2, HSPBAP1, RAB6A, RBCK1, AKAP17A, NUCKS1, FAM20C, IMPA1, IFI44L, ADAM17, GCH1, DNAAF10, MRPL39, DCP1B, NBEAL1, RIPK2, ZMIZ1, LSM2, ATP5IF1, PALLD,
CYC1, SUMO1, TTI2, BLZF1, POLR3K, WDFY1, CDK5RAP1, YTHDF3, ACO2, SLC68A1, CCP110, KNL1, TMEM184C, BAP18, ANP32B, RARS1, SLC35A1, C17orf67, ZNF511, PRDX5, COMMD1, TRAPPC3, ZNF562, RFXAP, GLRX3,
KIAA0040, FOXK2, CSNK2A1, COL4A3, NFIB, MYO19, CORO2A, SLC12A4, SCYL1, GATD3B, PSMD3, VPS25, MBIP, NOM1, RNF121, UTS2B, RPL35A, PIK3CD, ZNF585B, NPC2, UTP20, DPP9, DLG1, MBD6, EWSR1,
KCNB2, ATPAF1, EXOSC5, MPLKIP, UBE2S, PPIP5K2, SKP2, PDGFB, SEPTIN2, CCT3, WDR3, PRMT3, XTBD1, CTDNEP1, CSAD, RNASEH2A, PLIN5, ERN1, CFAP52, DUS4L, SNAPC3, SPRING, ZNF91, SORBS1, FZR1,
RAB1A, NCLN, TSPAN31, TMUB2, NFYA, NADK2, TIPIN, PKMYT1, ZNF566, ARFGAP2, SPON2, TCF3, RNMT, PTAR1, GEMIN2, PMPCB, TSNARE1, SENP7, VAMP1, MAVS, TSTD2, RND1, NSUN3, JOSD1, RSL24D1,
ENOPH1, TMEM200B, CIMIP6, H3-3A, MAPRE2, CNDP2, ANKUB1, BCORL1, MIOS, WDR46, NIPSNAP2, ZNF263, ARHGEF28, PRELID3A, NUP160, ALPK1, PROCA1, NUDT4B, EIF3L, SREBF2, MPC1, KRT19, C18orf21, SEM1, H4C1,
DNAI7, ZNHIT3, G6PC1, RALBP1, NKAIN2, MIDEAS, ADK, ST3GAL2, ALDH6A1, CARMIL1, SERPINI1, MRPL36, UNC119B, CDK5R1, ATXN7L1, POLR3B, NHSL1, SYNJ2BP-COX16, NCOA2, RNF145, PRKDC, CSTPP1, RAB8B, PAWR, DNAJC1,
H6PD, FAM234B, IPPK, FADD, SIGMAR1, SSR2, IL4I1, ARMC8, SNX18, LY6K, SRCIN1, AKIRIN1, G3BP1, ZNF596, STX4, RAB25, SERTAD1, ENTREP3, ZC3H15, GPATCH3, MORN4, RELL1, ZBTB38, USP22, TMEM120A,
LZTS2, LIN37, ST6GALNAC6, ZNF565, LITAF, RALGAPA2, CPLX2, EAF2, STAT4, TAF1D, ZNF2, GSPT1, SNAP47, POP7, METTL9, RCOR1, SH3D19, GIT1, ANAPC11, LRP12, TRUB1, PFKFB3, PIK3CA, GARS1, VTA1,
TPST1, SPRY2, L2HGDH, COPS4, MRPL2, PHAF1, NUDT1, SORL1, SKA1, CIP2A, RUFY3, CNBP, BRD10, ABCG5, SLC25A28, MAPKAP1, MGST2, LHB, NAAA, B9D2, RSRC2, TOM1L2, SUFU, ZNF225, RHBDF1,
ARMH4, DLL4, SRP9, WDR36, CCT6B, CSNK2B, NCK1, CX3CL1, EMC10, ZDHHC5, DARS2, ZBTB22, PSMC2, RPS6KB2, EXO1, ESF1, TRPT1, RBM27, STARD13, UBA3, ING4, CENPX, CNST, ANAPC13, ALMS1,
KRCC1, LRR1, OSMR, STARD4, CMTR1, FKBPL, TRIM27, EP300, TRIM36, RPS4X, HAUS4, TEAD2, LMF2, ARMC7, INCA1, CLASP2, RORC, ANKRD12, UAP1, SEPTIN9, PIPOX, MTF1, MTDH, TMEM248, WDR5B,
KIF15, LRP11, SRSF5, EFNA3, CHML, SLC20A2, GPN3, ANKRA2, RMI2, BACH1, CDK19, OAS3, AMDHD2, BCAS3, EME1, ULBP1, SUPT3H, BIRC5, SLC17A5, IFT80, BCAM, MIMS1, SEPTIN11, EPB41L2, HELB,
PET100, ARMH1, COTL1, C2, ZNF140, POLR3E, C9orf72, USP48, CLCN3, OGFOD3, IDI1, CEBPZ, NUP35, HUS1, TBC1D7, TRAP1, FBXW2, SYP, OBSL1, PRUNE2, ANKRD18A, TFG, SMARCE1, RRM2B, MRPL48,
ZNF514, NECAP1, IL13RA1, ASB6, CD99, UBR1, NME7, ALS2, OTUD5, IDH3G, CDCA2, TMEM223, ATAD5, NELFE, RSRC1, CSNK1E, TNFRSF21, PRMT6, SLC66A2, RAC3, CCDC18, BLOC1S4, MAP3K4, RTN4, C5orf22,
FAM91A1, ZNF623, EXOSC2, VDAC2, CAPN7, DDX19A, ATP5F1B, PCF11, PHF12, DLD, ZNF696, DOLPP1, CEP43, FAM204A, NDUFAB1, TBC1D32, TBC1D20, RRN3, TLE2, MIEF1, FTO, SPRTN, IGBP1, VPS37A, SENP1,
MLXIPL, TOR1B, IQCC, GAN, SLC29A2, IFTAP, NME2, RERE, VAX2, SDAD1, METTL18, MACROH2A1, MADD, XKR9, SNX24, LMAN1L, RALGDS, SLC25A51, VPS33A, EPS8L3, LLGL1, INTS4, AGPAT1, ERI1, TUBGCP4,
ALG10B, SMIM8, TRIM33, RBM45, TANC1, MYC, SIN3B, GTPBP4, ADM2, ZNF217, RDM1, R3HDM2, SLC9B1, TINF2, RSL1D1, ERVK3-1, ARPP19, C9orf78, ZNF358, MRPS16, DAZAP1, FAM53C, ADAT1, FADS3, DDIT4,
NIBAN3, EIF4EBP1, APOC2, ATP5MK, TBC1D9, CAST, DNAJB13, KIAA0753, PRKRIP1, KBTBD6, TFAM, LMAN1, DYNC2LI1, HS3ST3B1, COX5B, ELMOD3, POP5, ZNF768, DCTPP1, KLC2, DUSP3, THOP1, FCSK, SPG11, SRC,
MFAP3L, PTK7, DNAAF5, RSF1, C1QTNF6, PRXL2A, DNAH14, COG8, ZNF324, ZBTB9, USP42, DTNBP1, VAMP3, CHCHD2, RHOC, FANCI, DCAF6, CALU, WARS1, EIF2S2, C19orf47, SLC25A26, NQO2, ZNF444, SLC10A7,
GCC1, SEPHS2, NR0B2, AVL9, RPLP2, INTS6L, PEX13, SPAST, AP1G2, ABRAXAS2, TNFRSF10D, ANKZF1, GDF9, ASB1, HADH, WASL, MINPP1, USP28, GGPS1, AP1S3, GPHN, BORA, FANCM, DZANK1, PRPF4,
USP40, NCBP3, ATP11B, PGM1, SAR1A, MITD1, PSMG2, TJP1, MAFA, SF3B5, SPTB, PHF10, C11orf71, TMEM79, TIMM29, SEPTIN6, DPM2, RBP4, FYRD1, STRN3, ACE, SERGEF, MANBA, FGFR1OP2, NOSIP,
DUSP9, SESN3, NACAD, ANKRD23, CEP295, CNPY2, SPRED1, BRMS1L, MRPL58, PCBD2, SOAT1, EIF3J, FAM156A, UBE3B, ISCA2, ZKSCAN4, MTHFD1L, FNDC3A, EMC7, NSUN6, IZUMO4, RAB11B, PWWP2A, ZBTB4, EEF1AKMT4,
NAT9, GALT, RNF220, LRIG3, TYW1B, WDR81, DYNLRB2, DUSP12, COPS3, AZGP1, UBE2A, FAM3B, DEAF1, CYB5R4, SC5D, IPO13, ARRDC1, ACY1, RAD51AP1, THUMPD1, EP400, C10orf143, KAT6A, BBLN, H2AX,
CIB2, ITFG2, ZNF649, IFFO1, SRRM2, USF3, ALDH5A1, ZFP1, INTS13, RAB26, PLEKHG2, IPO5, KDM3A, ZNF610, UGDH, HSP90B1, VTN, PANK4, KRT10, METAP1D, FAM20B, UBE2I, ZNF629, RPL7, C11orf68,
MKS1, CHPF, SHMT1, RREB1, RLIG1, DGCR6L, SPTBN1, UPF3B, MTBP, BOD1L1, ZNF436, MSANTD3, CCDC126, LDB1, ARSB, DHX15, AMBRA1, YIPF4, GET3, PARP12, SFT2D1, BCAP29, PGBD2, THOC1, GLCE,
MUS81, EFNB3, SERPINA1, DNAJA2, PKN1, ADGRE3, MRPS17, CREB3, RFC2, RABGGTB, DDX46, KLHL17, LPIN2, GALK2, STX1B, DHX33, CDKAL1, GTF2B, COA5, ABHD13, TNRC6A, ORC2, ABR, ARHGEF1, CDC45,
STPG2, CASKIN1, CLCNKB, STK17B, ALG5, COX7A2L, TANGO6, C19orf81, ZNF66, ZNF816, TMEM219, ZNF283, NEDD8-MDP1, KCTD5, CELF6, SUGCT, ZNF354B, CLU, SPTLC1, TRIP11, MAN2B1, HACD3, PDIK1L, FGD6, SMIM15,
FBF1, QNG1, UFC1, ATG101, NXT2, RAB3D, ZFP2, SLC25A40, ZFYVE28, KIF3B, FOXO6, DHRS2, VCPIP1, MICU1, CATSPERG, PRR4, SRP19, RNF123, TMEM260, DCAF4, UVRAG, SEMA4D, ZNF616, BSG, ACBD5,
ATP10D, RASSF4, FUBP3, PMPCA, MASP2, UNC13B, SRPRB, METTL25B, LATS1, TMEM74B, CCDC134, FBXL17, HEMK2, ZNF518A, TK2, WDR82, TCERG1, NLGN2, EIF4H, MTRR, BIRC7, NFE2L3, MTMR10, CSPP1, STX16
